IGFBP7 (Homo sapiens): relations recorded in curated interaction databases

IGFBP7 interacts with CCL21 (BIND/HPRD) [PMID 12847218]; CCL5 (BIND/HPRD) [PMID 12847218]; CHMP3 (BioGRID/HPRD) [PMID 11549700]; CNPY3 (BioGRID) [PMID 36966971]; CUL3 (BioGRID) [PMID 35563538]; CXCL10 (BIND/HPRD) [PMID 12847218]; DSTN (BioGRID) [PMID 22939629]; ENG (IntAct/BioGRID) [PMID 31540324]; HNF1A (BioGRID) [PMID 18160415]; IGF1 (BioGRID/HPRD) [PMID 8939990, 14521955]; IGF2 (BioGRID/HPRD) [PMID 8939990]; INHBA (HPRD) [PMID 10859029]; INS (BioGRID/HPRD) [PMID 9388210]; RBBP8 (IntAct/BioGRID) [PMID 21988832]; RTN4 (BioGRID) [PMID 22939629]; SDC1 (HPRD) [PMID 14521955]; ST14 (IntAct) [PMID 22750143]; TGOLN2 (BioGRID) [PMID 35696571]; TRIM37 (BioGRID) [PMID 32908313]; TRIM67 (BioGRID) [PMID 36215168]; VEGFA (BioGRID/HPRD) [PMID 12407018]; YAP1 (BioGRID) [PMID 25796446].